Organism: Saccharomyces cerevisiae S288C
Source: Saccharomyces Genome Database phenotype annotations

Genes whose perturbation gives this phenotype (38):
- DNL4 (DNA ligase (ATP) DNL4): overexpression, systematic mutation set, class 2 gene, positively impacts growth for strains containing two chromosomes, 2B (2-chromosome Boe PMID:39043187
- FSH3 (putative serine hydrolase): null, classical genetics, growth increased relative to wt PMID:30776074
- PMR1 (Ca(2+)/Mn(2+)-transporting P-type ATPase PMR1): null, classical genetics, SC PMID:30934859
- EFT2 (elongation factor 2): reduction of function, systematic mutation set, grape juice (50%) PMID:34663920
- AAC3 (ADP/ATP carrier protein AAC3): null, classical genetics PMID:28404662
- GCD7 (translation initiation factor eIF2B subunit beta): overexpression, systematic mutation set, class 2 gene, positively impacts growth for strains containing two chromosomes, 2B (2-chromosome Boe PMID:39043187
- SNF1 (AMP-activated serine/threonine-protein kinase catalytic subunit SNF1): reduction of function, systematic mutation set, grape juice (50%) PMID:34663920
- RPL23B (60S ribosomal protein uL14 RPL23B): overexpression, systematic mutation set, class 2 gene, positively impacts growth for strains containing two chromosomes, 2B (2-chromosome Boe PMID:39043187
- RPL6B (60S ribosomal protein eL6 RPL6B): overexpression, systematic mutation set, class 2 gene, positively impacts growth for strains containing two chromosomes, 2B (2-chromosome Boe PMID:39043187
- RME1 (Rme1p): overexpression, classical genetics, SCS media containing 2% starch PMID:14668363
- YPK2 (putative protein kinase YPK2): overexpression, systematic mutation set, class 2 gene, positively impacts growth for strains containing two chromosomes, 2B (2-chromosome Boe PMID:39043187
- MIG1 (transcription factor MIG1): null, classical genetics PMID:29876685
- RPL5 (60S ribosomal protein uL18 RPL5): overexpression, systematic mutation set, class 2 gene, positively impacts growth for strains containing two chromosomes, 2B (2-chromosome Boe PMID:39043187
- RRS1 (ribosome biogenesis protein RRS1): conditional, classical genetics, permissive temperature (25°C) PMID:26122634
- YET1 (Yet1p): null, classical genetics
- SEC7 (Arf family guanine nucleotide exchange factor SEC7): overexpression, classical genetics, heat shock (37°C) | Htt103Q (), increases the cellular fitness of cells overexpressing Htt103Q, exon1 of huntingtin protein containi PMID:37640758
- PDH1 (putative 2-methylcitrate dehydratase): overexpression, systematic mutation set, class 2 gene, positively impacts growth for strains containing two chromosomes, 2B (2-chromosome Boe PMID:39043187
- PUF6 (Puf6p): null, classical genetics PMID:31323064
- CCP1 (cytochrome-c peroxidase): null, homozygous diploid, YPD PMID:33597082; overexpression, homozygous diploid, YPD PMID:33597082
- GAL80 (transcription regulator GAL80): conditional, classical genetics, elevated temperature (35°C) PMID:207666
- CAT5 (putative monooxygenase CAT5): overexpression, systematic mutation set, class 2 gene, positively impacts growth for strains containing two chromosomes, 2B (2-chromosome Boe PMID:39043187
- TSA2 (thioredoxin peroxidase TSA2): overexpression, classical genetics PMID:26843371
- TPO4 (Tpo4p): overexpression, systematic mutation set, class 4 gene, positively impacts growth for strains with 16 chromosomes but not those containing two PMID:39043187
- YPS5 (Yps5p): overexpression, systematic mutation set, class 2 gene, positively impacts growth for strains containing two chromosomes, 2B (2-chromosome Boe PMID:39043187
- RSN1 (Rsn1p): null, classical genetics PMID:38325251
- MYO1 (myosin 1): null, classical genetics PMID:25382940
- TAH18 (NAPDH-dependent diflavin reductase): overexpression, systematic mutation set, class 2 gene, positively impacts growth for strains containing two chromosomes, 2B (2-chromosome Boe PMID:39043187
- CHS3 (chitin synthase CHS3): null, classical genetics PMID:25382940
- SWI3 (Swi3p): reduction of function, systematic mutation set, grape juice (50%) PMID:34663920
- TAF14 (TATA-binding protein-associated factor TAF14): overexpression, systematic mutation set, class 2 gene, positively impacts growth for strains containing two chromosomes, 2B (2-chromosome Boe PMID:39043187
- PEP8 (retromer subunit PEP8): overexpression, systematic mutation set, class 2 gene, positively impacts growth for strains containing two chromosomes, 2B (2-chromosome Boe PMID:39043187
- VPS4 (AAA family ATPase VPS4): dominant negative, classical genetics, SD minimal | permissive temperature (24°C) PMID:18266866
- COG1 (Golgi transport complex subunit COG1): overexpression, systematic mutation set, class 2 gene, positively impacts growth for strains containing two chromosomes, 2B (2-chromosome Boe PMID:39043187
- GDS1 (Gds1p): overexpression, systematic mutation set, class 2 gene, positively impacts growth for strains containing two chromosomes, 2B (2-chromosome Boe PMID:39043187
- RIM9 (Rim9p): overexpression, systematic mutation set, class 2 gene, positively impacts growth for strains containing two chromosomes, 2B (2-chromosome Boe PMID:39043187
- PHO8 (alkaline phosphatase PHO8): null, classical genetics PMID:27829585
- ATH1 (alpha,alpha-trehalase ATH1): null, classical genetics, glucose (20%), achieve up to a 2-fold higher density than wt cells; null mutant shifts from exponential phase to th PMID:8633854
- SKY1 (serine/threonine protein kinase SKY1): reduction of function, systematic mutation set, grape juice (50%) PMID:34663920

Further genes annotated to more specific terms (5):
- AHP1 (thioredoxin peroxidase AHP1)
- PHO84 (phosphate transporter PHO84)
- SIR2 (NAD-dependent histone deacetylase SIR2)
- TOK1 (Tok1p)
- TOR2 (phosphatidylinositol kinase-related protein kinase TOR2)

Phenotype: vegetative growth: increased
Growth under standard culture conditions (liquid or solid media).
Child terms with annotated genes: vegetative growth: increased (acetate) (1); vegetative growth: increased (oleandrin) (2); vegetative growth: increased (caesium chloride) (1); vegetative growth: increased (sirolimus) (1); vegetative growth: increased (selenite(2-)) (1)
